# glutathione disulfide oxidoreductase activity

Organism: Macaca mulatta
Source: Gene Ontology annotations
Aspect: molecular function
Evidence codes: IBA biological aspect of ancestor

Catalysis of the reaction: 2 glutathione + electron acceptor = glutathione disulfide + electron donor.

Genes annotated directly (1):
- GLRX (glutaredoxin): enables, IBA

Further genes annotated to more specific terms (6):
CLIC1, F6UJ19, GSR, GSTO1, GSTO2, TXNRD3

Identifier: GO:0015038
Synonyms: glutathione disulphide oxidoreductase activity
Parent terms: is a disulfide oxidoreductase activity
Child terms with annotated genes: glutathione-disulfide reductase (NADPH) activity (2); glutathione dehydrogenase (ascorbate) activity (4)
